Organism: Homo sapiens
Source: Orphanet rare diseases and associated genes

Associated genes (1):
- SERPINB7 (serpin family B member 7): disease-causing germline mutation(s) (loss of function), PMID:24207119

Disease: Palmoplantar keratoderma, Nagashima type
A rare autosomal recessive, isolated diffuse palmoplantar keratoderma characterized by transgressive and nonprogressive palmoplantar keratoderma resembling a mild form of mal de Meleda.
Identifier: ORPHA:140966
Parent terms: is a Autosomal recessive isolated diffuse palmoplantar keratoderma; is a Serpinopathy with loss of serpin function
